ABC-type putrescine transporter activity
Bos taurus, Gene Ontology annotations

Catalysis of the reaction: putrescine(out) + ATP + H2O = putrescine(in) + ADP + phosphate + H+.

Identifier: GO:0015594
Parent terms: is a ABC-type polyamine transporter activity; is a putrescine transmembrane transporter activity
Aspect: molecular function
Evidence codes: IEA electronic annotation

Genes annotated directly (1):
- ATP13A3 (ATPase 13A3): enables, IEA
